laryngitis
Homo sapiens, Harmonizome dataset GeneRIF Biological Term Annotations

A laryngeal disease involving an inflammation of the larynx leading to hoarse voice or a complete loss of voice due to irritation of the vocal cords caused by viral, bacterial or fungal infection, inflammation due to overuse of the vocal cords and excessive coughing, smoking, or alcohol consumption. (Human Disease Ontology, DOID_3437)

Set type: biological term
Association: gene-biological term associations from literature-supported statements describing functions of genes
Measurement: association by literature curation

Genes (18):
- MCAM (melanoma cell adhesion molecule)
- MUC1 (mucin 1, cell surface associated)
- MUC12 (mucin 12, cell surface associated)
- MUC13 (mucin 13, cell surface associated)
- MUC15 (mucin 15, cell surface associated)
- MUC16 (mucin 16, cell surface associated)
- MUC17 (mucin 17, cell surface associated)
- MUC19 (mucin 19, oligomeric (gene/pseudogene))
- MUC2 (mucin 2, oligomeric mucus/gel-forming)
- MUC20 (mucin 20, cell surface associated)
- MUC3A (mucin 3A, cell surface associated)
- MUC4 (mucin 4, cell surface associated)
- MUC5AC (mucin 5AC, oligomeric mucus/gel-forming)
- MUC5B (mucin 5B, oligomeric mucus/gel-forming)
- MUC6 (mucin 6, oligomeric mucus/gel-forming (gene/pseudogene))
- MUC7 (mucin 7, secreted)
- MUC8 (mucin 8)
- OVGP1 (oviductal glycoprotein 1)
